# pteridine-containing compound metabolic process

Organism: Xenopus laevis
Source: Gene Ontology annotations
Aspect: biological process
Evidence codes: IEA electronic annotation

The chemical reactions and pathways involving any compound containing pteridine (pyrazino(2,3-dipyrimidine)), e.g. pteroic acid, xanthopterin and folic acid.

Genes annotated directly: acts upstream of or within, IEA (5):
- gch1.L (GTP cyclohydrolase 1 L homeolog)
- gch1.S (GTP cyclohydrolase 1 S homeolog)
- mtr.L (5-methyltetrahydrofolate-homocysteine methyltransferase L homeolog)
- qdpr.L (quinoid dihydropteridine reductase L homeolog)
- qdpr.S (quinoid dihydropteridine reductase S homeolog)

Further genes annotated to more specific terms (19):
- aldh1l1.L (aldehyde dehydrogenase 1 family member L1 L homeolog)
- aldh1l2.L (aldehyde dehydrogenase 1 family member L2 L homeolog)
- aldh1l2.S (aldehyde dehydrogenase 1 family member L2 S homeolog)
- dhfr.L (dihydrofolate reductase L homeolog)
- fpgs.S (folylpolyglutamate synthase S homeolog)
- mthfd1.L (methylenetetrahydrofolate dehydrogenase (NADP+ dependent) 1, methenyltetrahydrofolate cyclohydrolase, formyltetrahydrofolate synthetase L homeolog)
- mthfd1l.L (methylenetetrahydrofolate dehydrogenase (NADP+ dependent) 1 like L homeolog)
- mthfd2.L (methylenetetrahydrofolate dehydrogenase (NADP+ dependent) 2, methenyltetrahydrofolate cyclohydrolase L homeolog)
- mthfd2l.S (methylenetetrahydrofolate dehydrogenase (NADP+ dependent) 2 like S homeolog)
- mthfr.L (methylenetetrahydrofolate reductase (NAD(P)H) L homeolog)
- mthfr.S (methylenetetrahydrofolate reductase (NAD(P)H) S homeolog)
- pcbd1.L (pterin-4 alpha-carbinolamine dehydratase 1 L homeolog)
- pcbd1.S (pterin-4 alpha-carbinolamine dehydratase 1 S homeolog)
- pcbd2.L (pterin-4 alpha-carbinolamine dehydratase/dimerization cofactor of hepatocyte nuclear factor 1 alpha (TCF1) 2 L homeolog)
- pts.L (6-pyruvoyltetrahydropterin synthase L homeolog)
- pts.S (6-pyruvoyltetrahydropterin synthase S homeolog)
- shmt1.L (serine hydroxymethyltransferase 1 (soluble) L homeolog)
- shmt2.L (serine hydroxymethyltransferase 2 (mitochondrial) L homeolog)
- shmt2.S (serine hydroxymethyltransferase 2 (mitochondrial) S homeolog)

Identifier: GO:0042558
Synonyms: pteridine and derivative metabolic process; pteridine and derivative metabolism; pteridine-containing compound metabolism
Parent terms: is a metabolic process
Child terms with annotated genes: folic acid-containing compound metabolic process (16); pteridine-containing compound biosynthetic process (16); pteridine-containing compound catabolic process (3); tetrahydrobiopterin metabolic process (5)
